# ZNF117 (zinc finger protein 117)

Organism: Homo sapiens
Source: ChEA3 tissue library, other lower GI
Content: genes co-expressed with the factor in samples of this tissue

Co-expressed genes (300):
ZDHHC17, IFT80, SFPQ, TIA1, SLC25A36, TMEM123, MTX3, ZNF770, BMI1, BCLAF1, SRSF10, CGGBP1, TTC14, FAM13B, ZNF354C, FBXO11, XPO1, EFCAB7, ZRANB2, FMR1, EPM2AIP1, FAM76B, FGFR1OP2, SYNCRIP, NUDT21,
ZNF300, POLI, CPSF6, CBFB, DCAF17, TIGD7, SLC25A40, RP11-611L7.2, THOC1, GTF2A1, RBM26, PAN3, RBAK, B3GALNT1, ZBTB33, ZBTB26, RFX3, SMARCAD1, ZNF107, CCNJ, C18orf54, CEP85L, GNPDA2, MYSM1, NFYB,
HECTD2, NHS, ELMOD2, TMEM263, ZNF726, GXYLT1, QKI, CTD-2623N2.3, CASD1, MBTD1, GABPA, BNIP3P17, YAP1, BBS10, IPO7, UBA5, TAS2R20, G2E3, ZNF92, MSANTD3-TMEFF1, RNF146, TRIM60P18, TRAPPC13, DSCC1, INTS2,
ZNF326, PURB, PCMTD2, DPY19L2P1, PHF6, FAR1, DDX17, RBBP4, CCDC82, GOPC, ZNF24, ZFYVE16, TRAPPC6B, PTAR1, DCUN1D4, GASK1B, ZBTB41, AP1S2, ETAA1, ZBTB6, CCDC14, AC008914.1, ZFP2, DDX6, OXR1,
ZNF572, TASOR, HNRNPH1, CHIC1, RP11-724O16.1, CTD-2561J22.2, ZNF732, AC007000.10, HMGN1, ZNF25, RPE, USP1, TRUB1, NXT2, GPR180, HP1BP3, UBA6, GOLGA8J, SRSF1, MYEF2, RP11-478C6.6, ZNF680, CBR4, ZNF84, DNAJC10,
MICU2, ALG10B, ZNF146, TOP2B, WSB1, NHLRC3, POT1, CATSPERE, RP3-382I10.7, HNRNPU, RANBP6, IMPACT, CMTR2, MANEA, HAUS6, RANP4, FOXD4L5, ERGIC2, PCMTD1, RB1, SOCS4, SMC6, GTF2H2C_2, PRPF40A, CNOT6,
STT3B, FAM199X, RP11-382D8.3, PTGES3P2, PSIP1, ZNF878, HLTF, GOLT1B, SRP9, RP3-468K18.6, ZNF182, PABPC4L, CARF, RCHY1, DPY19L3, ATG4C, GEN1, TSLIG3B, ZBED8, ARL15, PRKD3, SPIN3, SMARCA5, UBE2Q2, STAM2,
ALG6, ZNF443, RP11-562I5.1, TRNT1, UBE2FP3, BIVM, APPL1, TRIM33, PCNP, SCOC, WDR35, G3BP1, INTS6L, ZFP1, ZBTB1, FUBP1, RAD23B, TRIM23, ERI1, NEDD1, AACSP1, AGL, PPP1CB, TLCD4-RWDD3, CHORDC1,
TMEM170B, MIS12, HNRNPA2B1, LANCL1, LZTFL1, TMEM106B, RP11-686D22.3, SPCS3, MARCHF7, TMEM167A, RP11-210N13.1, PDE6C, CMTM6, UBA3, LRRC70, ZNF510, TRMT13, CLK4, UBXN7, AZIN1, DIPK2A, SLC22A15, ACTR2, NFYA, SNX14,
ZNF624, NUFIP2, VPS26A, ZNF441, MYBL1, DZIP3, ZNF781, SYCP2, FANCL, ZNF37BP, LONRF1, TAF1A, CYYR1, CUL5, CNOT7, ZNF711, DPY19L2, RP13-210D15.8, CREBZF, TLK1, DCK, CHML, DNAJB14, MSANTD2, COPS2,
DMTF1, RP11-797H7.1, TUBE1, ATF2, UFM1, NOXRED1, TIAL1, YTHDC2, LEMD3, RNF138, RP11-526D8.11, SUZ12, DGKH, RP11-517P14.7, GOLGA8N, ZMYM1, RPRD1A, TMED10, RRM2B, OSBPL8, WDR5B, C2CD5, ZNF780B, ZNF709, TMX3,
SLC22A16, SLC39A10, PDIK1L, PRPF39, RP11-678L1.1, CERT1, FEM1C, SMIM13, CNTNAP3P1, SET, ARMCX3, ZNF253, DCUN1D1, AEBP2, ZFP69, SUV39H2, ADAM22, ZNF736, IGIP, ZNF670, ZNF248, DENR, FBXO3, MSL2, EIF3EP1
